# aerobic respiration

Organism: Gallus gallus
Source: Gene Ontology annotations
Aspect: biological process
Evidence codes: IBA biological aspect of ancestor; IEA electronic annotation; ISS sequence or structural similarity

The enzymatic release of energy from inorganic and organic compounds (especially carbohydrates and fats) which requires oxygen as the terminal electron acceptor.

Genes annotated directly (4):
- MTFR1 (mitochondrial fission regulator 1): involved in, ISS; IBA
- MTFR2 (mitochondrial fission regulator 2): involved in, IBA; IEA
- COX1 (cytochrome c oxidase subunit I): involved in, IEA; IBA
- MT-CO1: involved in, IEA; IBA

Genes annotated directly: involved in, IEA (9):
MFN2, ATP5D, BLOC1S1, MTFR1L, PDHX, SIRT3, MDH2, UQCR10, DLAT

Genes annotated directly: involved in, IBA (4):
- NDUFS7 (NADH:ubiquinone oxidoreductase core subunit S7)
- SDHB (succinate dehydrogenase complex iron sulfur subunit B)
- MT-ND4
- MT-ND1

Further genes annotated to more specific terms (106):
A0A1L1RQ94, A0A3Q3AUQ1, A0A8V0YFA0, A0A8V0ZUL9, ACO2, ADPGK, ALDOA, ALDOB, ALDOC, ATP5B, ATP5C1, ATP5H, ATP5J2, ATP5L, ATP5O, ATP5PB, BPGM, C2orf69, COX4I1, COX5A, COX5B, COX6A1, COX6C, COX7A2, COX7A2L,
COX7B, COX7C, COX8A, CS, CYCS, CYTB, DLD, DLST, ENO1, ENO2, ENO3, ENO4, FAM210B, FH, GAPDH, GCK, GPI, HK1, HK2, HK3, HKDC1, IDH1, IDH2, IDH3A, IDH3B,
L2HGDH, MDH1B, MRPS36, MT-ATP6, MT-CO2, MT-CO3, MT-CYB, MT-ND2, MT-ND3, MT-ND4L, MT-ND5, MT-ND6, MTNAP1, ND2, ND5, NDUFA10, NDUFA11, NDUFA8, NDUFB2, NDUFB3, NDUFB6, NDUFB8, NDUFB9, NDUFC2, NDUFS1,
NDUFS2, NDUFS3, NDUFS6, NDUFS8, NDUFV1, NDUFV2, NDUFV3, OGDH, OGDHL, PDHA2, PDHB, PFKFB2, PFKL, PFKM, PFKP, PGAM1, PGK2, PKLR, SDHA, SDHC, SDHD, STOML2, SUCLA2, SUCLG1, SUCLG2,
TPI1, UQCR11, UQCRB, UQCRFS1, UQCRHL, UQCRQ

Identifier: GO:0009060
Parent terms: is a cellular respiration
Child terms with annotated genes: pyruvate decarboxylation to acetyl-CoA (5); glycolytic process (24); tricarboxylic acid cycle (22); oxidative phosphorylation (70); aerobic electron transport chain (52)
